Organism: Macaca mulatta
Source: Gene Ontology annotations
Aspect: biological process
Further genes annotated only to more specific terms: 2326
Evidence codes: IEA electronic annotation

Genes annotated directly: involved in, IEA (113):
- ANGPT2 (angiopoietin 2)
- PRMT1 (protein arginine methyltransferase 1)
- ITGA3 (integrin subunit alpha 3)
- PSPN (persephin)
- ITGAD (integrin subunit alpha D)
- ANGPT4 (angiopoietin 4)
- GATA2 (GATA binding protein 2)
- FZD5 (frizzled class receptor 5)
- EGR3 (early growth response 3)
- EGF (epidermal growth factor)
- FOXC1 (forkhead box C1)
- POMK (protein O-mannose kinase)
- CLMP (CXADR like membrane protein)
- JAM3 (junctional adhesion molecule 3)
- RIPK4 (receptor interacting serine/threonine kinase 4)
- NOTCH4 (notch receptor 4)
- CCN2 (cellular communication network factor 2)
- CLEC3A (C-type lectin domain family 3 member A)
- LMO4 (LIM domain only 4)
- JAG2 (jagged canonical Notch ligand 2)
- CNMD (chondromodulin)
- KIF5C (kinesin family member 5C)
- CCNO (cyclin O)
- DLL3 (delta like canonical Notch ligand 3)
- PALS1 (protein associated with LIN7 1, MAGUK p55 family member)
- LAMC1 (laminin subunit gamma 1)
- ZBTB7B (zinc finger and BTB domain containing 7B)
- SPEG (striated muscle enriched protein kinase)
- VCAN (versican)
- PCDH12 (protocadherin 12)
- JAK2 (Janus kinase 2)
- SMAD4 (SMAD family member 4)
- TIE1 (tyrosine kinase with immunoglobulin like and EGF like domains 1)
- IGFBP7 (insulin like growth factor binding protein 7)
- IFRD1 (interferon related developmental regulator 1)
- CCN3 (cellular communication network factor 3)
- KLHL12 (kelch like family member 12)
- ATOH7 (atonal bHLH transcription factor 7)
- ITGB5 (integrin subunit beta 5)
- MMP14 (matrix metallopeptidase 14)
- ITGB8 (integrin subunit beta 8)
- HINFP (histone H4 transcription factor)
- COL12A1 (collagen type XII alpha 1 chain)
- ITGA4 (integrin subunit alpha 4)
- IHH (Indian hedgehog signaling molecule)
- VAX2 (ventral anterior homeobox 2)
- CLEC3B (C-type lectin domain family 3 member B)
- ITGB4 (integrin subunit beta 4)
- GATA3 (GATA binding protein 3)
- KIF5B (kinesin family member 5B)
- FOXF1 (forkhead box F1)
- ADGRB3 (adhesion G protein-coupled receptor B3)
- TEK (TEK receptor tyrosine kinase)
- APAF1 (apoptotic peptidase activating factor 1)
- LHX1 (LIM homeobox 1)
- ACTL6B (actin like 6B)
- CHRD (chordin)
- MET (MET proto-oncogene, receptor tyrosine kinase)
- EPHB1 (EPH receptor B1)
- DDR1 (discoidin domain receptor tyrosine kinase 1)
- SALL3 (spalt like transcription factor 3)
- HAND2 (heart and neural crest derivatives expressed 2)
- ACTL6A (actin like 6A)
- MYF5 (myogenic factor 5)
- KIF26A (kinesin family member 26A)
- A0A1D5RB22
- GATA1 (GATA binding protein 1)
- LEPR (leptin receptor)
- ITGB1 (integrin subunit beta 1)
- JARID2 (jumonji and AT-rich interaction domain containing 2)
- BSG (basigin)
- CUL3 (cullin 3)
- A0A1D5QH92
- MOSMO (modulator of smoothened)
- PAX2 (paired box 2)
- TDP2 (tyrosyl-DNA phosphodiesterase 2)
- ATOH1 (atonal bHLH transcription factor 1)
- FXR1 (FMR1 autosomal homolog 1)
- WNT8A (Wnt family member 8A)
- FOXF2 (forkhead box F2)
- HSPG2 (heparan sulfate proteoglycan 2)
- EPHB2 (EPH receptor B2)
- COL6A1 (collagen type VI alpha 1 chain)
- FBXW7 (F-box and WD repeat domain containing 7)
- MYF6 (myogenic factor 6)
- SIM1 (SIM bHLH transcription factor 1)
- NEURL1 (neuralized E3 ubiquitin protein ligase 1)
- CRB2 (crumbs cell polarity complex component 2)
- DAND5 (DAN domain BMP antagonist family member 5)
- KIF26B (kinesin family member 26B)
- SALL2 (spalt like transcription factor 2)
- MYOD1 (myogenic differentiation 1)
- RASA1 (RAS p21 protein activator 1)
- HOXD13 (homeobox D13)
- RAB23 (RAB23, member RAS oncogene family)
- ITGB2 (integrin subunit beta 2)
- LAMA2 (laminin subunit alpha 2)
- HOXB13 (homeobox B13)
- DLX6 (distal-less homeobox 6)
- COL19A1 (collagen type XIX alpha 1 chain)
- AFDN (afadin, adherens junction formation factor)
- MYOG (myogenin)
- CD44 (CD44 molecule)
- BMPER (BMP binding endothelial regulator)
- SOX2 (SRY-box transcription factor 2)
- CDC42 (cell division cycle 42)
- SIM2 (SIM bHLH transcription factor 2)
- MIA3 (MIA SH3 domain ER export factor 3)
- CARMIL2 (capping protein regulator and myosin 1 linker 2)
- MEST (mesoderm specific transcript)
- DCT (dopachrome tautomerase)
- GDF5 (growth differentiation factor 5)
- INHA (inhibin subunit alpha)

GO term: animal gross anatomical part developmental process
A developmental process whose specific outcome is the progression of a gross anatomical part of an animal over time from an initial condition to a later condition.
Identifier: GO:0160108
Parent terms: is a anatomical structure development
Child terms with annotated genes: skeletal system development (199); ovarian follicle development (24); blood vessel development (224); urogenital system development (10); blastocyst development (10); maternal placenta development (10); hair follicle development (20); vasculature development (239); lymph vessel development (15); lens development in camera-type eye (34); larval development (1); immune system development (69); trabecular meshwork development (2); endocardium development (6); heart valve development (41); cardiac chamber development (79); cardiac septum development (51); brainstem development (2); neural retina development (30); ectoderm development (3); nervous system development (1166); central nervous system development (418); ventral midline development (1); peripheral nervous system development (32); endoderm development (39); mesoderm development (35); epidermis development (139); embryo development ending in birth or egg hatching (163); spinal cord development (29); dorsal spinal cord development (4); ventral spinal cord development (13); diencephalon development (19); telencephalon development (89); subthalamus development (1); dentate gyrus development (7); pallium development (54); subpallium development (5); rhombomere development (1); pons development (2); cerebellum development (34); medulla oblongata development (2); ventricular system development (8); fourth ventricle development (1); lateral ventricle development (5); nerve development (38); third ventricle development (2); cerebellar molecular layer development (2); cerebellar Purkinje cell layer development (11); cerebellar granular layer development (8); cerebellar cortex development (24); medullary reticular formation development (1); striatum development (5); limbic system development (28); hippocampus development (17); mammillary body development (1); olfactory bulb development (14); preganglionic parasympathetic fiber development (7); thalamus development (5); hypothalamus development (12); cerebral cortex development (42)
